GO term: double-strand break repair via synthesis-dependent strand annealing
Species: Saccharomyces cerevisiae S288C
Database: Gene Ontology annotations
Description: SDSA is a major mechanism of double-strand break repair in mitosis which allows for the error-free repair of a double-strand break without the exchange of adjacent sequences. The broken DNA searches for and base pairs with a homologous region in an intact chromosome. DNA synthesis initiates from the 3' end of the invading DNA strand, using the intact chromosome as the template. Newly synthesized DNA is then displaced from the template and anneal with its complement on the other side of the double-strand break.
Identifier: GO:0045003
Parent terms: is a double-strand break repair via homologous recombination
Child terms with annotated genes: DNA recombinase assembly (12); DNA double-strand break processing involved in repair via synthesis-dependent strand annealing (2)
Aspect: biological process
Evidence codes: IBA biological aspect of ancestor; IGI genetic interaction; IMP mutant phenotype

Genes annotated directly (3):
- RAD54 (DNA-dependent ATPase RAD54): involved in, IBA
- IRC20 (E3 ubiquitin-protein ligase IRC20): involved in, IGI with SRS2 PMID:22367032; IMP PMID:22367032; IMP PMID:33202365
- MPH1 (3'-5' DNA helicase): involved in, IBA

Further genes annotated to more specific terms (14):
- RAD55 (putative DNA-dependent ATPase RAD55)
- SHU1 (Shu1p)
- PSY3 (Psy3p)
- SHU2 (Shu2p)
- CSM2 (Csm2p)
- MRE11 (MRX complex nuclease subunit)
- SAE3 (Sae3p)
- SAE2 (ssDNA endodeoxyribonuclease SAE2)
- RFA1 (replication factor A subunit protein RFA1)
- DMC1 (recombinase DMC1)
- RAD57 (putative DNA-dependent ATPase RAD57)
- MEI5 (Mei5p)
- RAD51 (recombinase RAD51)
- RAD52 (recombinase RAD52)
